Organism: Schizosaccharomyces pombe
Source: PomBase single-locus phenotype annotations

Genes whose perturbation gives this phenotype (1):
- ter1 (ncRNA): ter1delta (deletion, gel electrophoresis) PMID:29167439

Phenotype: increased subtelomeric DNA amplification during G0
A cell phenotype in which duplication of DNA sequences in the subtelomeric region occur more frequently than in wild type cells during G0 phase.
Identifier: FYPO:0006507
Synonyms: increased occurrence of subtelomeric DNA amplification during G0; increased subtelomeric amplification during G0; increased subtelomeric DNA amplification during cell quiescence; increased subtelomeric DNA amplification during quiescence; increased subtelomeric DNA sequence duplication during G0
Parent terms: is a increased gross chromosomal rearrangement
